PMC7924267-media-9.xlsx-Mast Cell Up-Feature
Homo sapiens, Enrichr library Rummagene signatures

Study: PMC7924267
Set type: gene sets mined from supplementary tables of open-access papers
Resource: https://rummagene.com/

Labelled up (869):
PDE10A, PLEKHA2, TCERG1L, TEC, RASSF2, FGB, MARCHF8, PHKA1, PGBD5, GATA2, PRKN, MYOM1, PSG7, EDARADD, COBLL1, EMID1, SPOCK1, CLEC12B, MECP2, ANKRD31, RHOH, ANKRD44, BTK, BMPR1A, UNC13D,
IL9R, ADGRE5, OR2T12, NXPE3, GAS7, PIP4K2A, AGPS, ANKRD33, EID1, BMP2K, PACSIN2, LAPTM5, PIK3R1, SLC2A14, OR8A1, TPSG1, MFSD2B, TESPA1, KMT2E, CHST11, ITK, ATP8A2, PDE8A, SYNGR4, GSTM1,
AGAP1, SEMA7A, STK26, TTLL9, CREM, TSPAN32, CHPT1, OSBPL6, MSRA, TRIM51, KREMEN1, CEACAM1, MYO5A, BATF, KLRG1, GNB5, OR2I1, ARHGDIB, KCTD19, EPHA5, MAPK1, PADI2, FNDC8, PBX1, KCNH2,
STAP1, IKZF1, L1CAM, DTX1, PRKCE, ITPKB, SLC25A13, HPSE2, DPY19L2P1, IFI44L, PSG1, KIF20B, DLC1, WDR37, PNMT, SLC22A10, PIK3C2B, SAMD4A, ACTR3B, BNC2, GSTM5, CYTH3, LTC4S, GALC, KCNQ1,
OR2L3, TMC8, IFITM10, EFHC2, DIP2C, SLC4A8, FARP2, CALCA, KIF13B, CHKA, LAPTM4A, CRBN, PRKD3, LEO1, GTF2IRD2, SAG, WSCD2, ZFP36, FGF6, TDRD3, RAPGEF2, OR8B2, ADAMTS18, ETV6, WIPF1,
HHLA1, MYO16, CCSER1, PPP6R3, ELOVL5, RIC3, LAT, PRIM2, PANX3, TRIM49D1, ALDH1A1, PTH2R, FRG2C, CCDC91, SIGLEC5, SORD, RAB27B, EVI2B, KDM4C, CD33, IL18R1, NCOA1, GCNT4, RGS13, PSMD1,
HSPA4L, NEU4, TRIM49, UTY, FYN, LAT2, ATP10A, NHSL3, PTGER3, HDC, LIF, HK2, USP53, GALNT6, EMILIN2, ADAM12, RANBP2, TNRC6B, MAML3, CEACAM5, FMNL1, TRPS1, ATP8B4, NFATC2, TRIM24,
MANBA, CNTRL, ST8SIA6, GNB1L, CAMK2G, ST3GAL4, SLC39A11, COBL, L3MBTL3, CRTC3, HAAO, GNPTAB, ABCC1, PLGRKT, PHIP, SPTB, AREG, ASCC1, SAMSN1, OR1N2, CST7, ALOX5AP, CNST, TPSB2, ACER3,
SLC6A3, GBE1, RBBP7, EPB41L1, FOXD4L5, DUOX2, FMR1NB, ST3GAL6, LPAR5, TBXAS1, CDKN1B, ST8SIA1, PAK1, SMYD3, ATP1B3, TTC7B, RGS2, PLIN2, P2RX1, TSSK6, MEIS2, HDAC4, CTPS2, RGS10, HOXA1,
ZEB2, SVOPL, MACIR, FERMT1, RCSD1, SLC11A2, TMOD1, ANXA2R, GGTLC3, PAG1, RERE, TRIM54, ZMIZ1, GGT1, DCAF12L1, FOXO3, IFIH1, TPSAB1, PPARGC1A, SLC7A5, MELTF, SLC38A11, RNASE10, SOCS1, FAM124B,
AHI1, AKNA, RFTN1, ABHD17B, SLC18A2, KAT2B, ENPP3, RFX3, MIIP, PRKCA, UHRF1, FAM13B, MAPK6, SRSF5, TIAM1, ADAMTS3, GABPB1, ADAMTS7, ADRB2, FOXD4L6, MFSD6L, MTR, GMPR, ASAH1, RHOBTB3,
RIN3, ANKRD28, AFF1, ITGA4, CENPP, PLD1, INPP5D, ELF1, TAB3, IL4R, NAALADL2, AKR1D1, ZNF521, MAP3K1, PLPP1, SYCP2L, MCTP2, EXOC6B, ELOVL7, NTRK1, RAC2, DENND1B, MBOAT7, EFCAB8, PROCA1,
DPY19L2P2, ITGA9, CNKSR2, MBP, BEX4, PIK3R6, SLC9A1, SGIP1, PLA2G4A, STK17B, WDFY2, CTTNBP2, CPA6, OR2B11, NIPSNAP3A, OAF, PDE7B, PSG8, CALB2, TMEM44, KCNIP1, GGT2P, STK4, GALR1, PBX3,
DYNLT5, NPC1L1, TRIM49B, FBXO34, TNIK, DNAJC1, LPCAT2, TXK, SLC27A2, MYO9B, LYL1, CACNA2D1, PHF20, SLC8A3, CEACAM6, HPGDS, KIT, PRR5, ZPBP, RAD51B, SLC22A25, HPD, SLC39A10, TAL1, RGS17,
SUSD1, PRAG1, ALDH5A1, SGPP1, RASSF5, FOSB, IGLON5, FOXD4L4, RAP1GAP2, TBC1D14, TRIM43, MTM1, CPEB4, H2BC26, KDM4F, B4GALT5, MTCL1, CYP4F22, CLEC12A, NR3C1, DPY19L2, DHRS9, CLEC2D, TMEFF2, NR4A3,
OR8B3, QTMAN, SECISBP2, MS4A2, CCDC60, DYRK1A, TAPT1, ITGAX, CLDN14, HSD17B3, HS6ST1, MYH4, CLCN3, GTF2IRD2B, OR1I1, RASA2, PALLD, RENBP, PRIMPOL, MVB12B, LEPROTL1, ZBTB32, CRISPLD1, PDCD1LG2, ABCC4,
ADCYAP1, LMO4, NR4A2, NUP54, ZNF729, RAD51C, BMAL1, ARL4C, ASPNAT, KLHL6, HLTF, CSF2RB, CCDC88A, FOXD4, AP1S3, BUB1B-PAK6, ZNF99, ATXN1, OR8G5, CBFA2T3, FREM1, CD37, TRIO, HIGD1C, PTPN7,
CROT, ATP2A3, ZNF704, RNF130, LAX1, P2RY14, ERMP1, CPPED1, TENT5A, SPECC1, RFESD, PRSS12, RAB33A, CD44, IRGM, LY6G6C, CD84, SLN, FNDC3A, STX1B, CD9, LINGO3, AKAP5, IKZF3, TRAF3IP3,
MBNL3, INTS6L, ACER2, AMHR2, OR8B8, ADGRE2, RYR1, DCAF12L2, TFB1M, IFIT3, CDK8, NSMCE1, TRIM64C, GRK2, LRP1B, RAB44, KRT10, STXBP5, FLI1, TRIM64, GAPT, MAOB, METTL21A, HSD17B4, SYTL3,
ANXA1, FRG2B, JAKMIP2, TMEM273, MARCHF3, PARVB, RIC1, ZC3H12B, PCNX1, FCER1A, CLYBL, KLHDC7B, ZNRF1, MYO1D, STXBP6, SYAP1, NDEL1, TESC, NIPSNAP3B, SH2D6, NCBP2L, NKTR, CATSPER1, SLC10A7, MAST4,
ID2, ITPR1, PNISR, LTA, NFE2L3, NT5M, PRKY, GPAT3, NMT2, PKIG, ACAP1, RAG1, BCL2L10, RASAL1, CADPS, ANKRD49, KIDINS220, FFAR1, ARHGAP15, SLC45A3, GGTLC1, CASQ1, ATP6V0A2, IQGAP2, TSC22D3,
PRKG2, PSG6, ANKRD9, BEGAIN, PSG4, HPGD, CPNE5, BCL2, OR2L2, ST7, IL33R, RIPOR2, BMP7, IRAG2, TTI1, SRBD1, CTNNBL1, CDK15, PAQR5, PDE3B, OXR1, TMEM266, CCDC92, NCBP2, ARSG,
BACE2, NIPBL, SRGN, EVPL, REPS1, SNX29, TRIM43B, XYLT1, SEMA4D, NTNG2, TRIM50, MYH2, SLC44A1, CAPG, MEI4, CCDC169-SOHLH2, TLDC2, TRIM77, MIER1, RPS6KA5, NAP1L2, PROM1, LYST, KLK6, TMEM233,
FRG2, RASGRP4, ERG, MBNL1, BNIP3L, TENM1, TMEM255B, OR2L8, PDCD4, SLC22A9, KY, DPP6, KIF21B, SEMA3D, PRELID2, CHD7, FBXO40, DOCK11, DENND4C, CPM, BIN2, FER, RUNX1, PSG3, KDM4E,
CYTH4, KCNMB3, SPATA9, ALOX5, ERP27, BABAM2, LUC7L3, RRP1B, IL23R, JARID2, P2RX6, GRIK5, VAV1, SYTL2, SEMA6D, HAPLN2, WNK3, SWAP70, PROCR, SH3BGRL, TP53BP1, PIK3CA, CRLF2, HNRNPA2B1, ACSL4,
CDC14A, NBEAL2, PLCL1, ARL11, ITGA2B, ZNF208, NBEA, PLXNA4, PPP2R2B, KIRREL3, TNFAIP8, DOCK2, ARHGEF40, ESR2, PIK3IP1, MYB, ORM1, ADCY7, PPM1H, HMGN1, DENND11, GALNT3, CACNA1H, SLC24A3, SGK1,
ZNF445, LINGO2, CNRIP1, NRIP1, OR13A1, ZNF107, PZP, TMEM154, GFAP, CLNK, ZNF362, CD200R1, WDR17, DENND4A, GRAP2, CUBN, KRT26, SLC5A5, PPARD, ZNF638, HIPK2, RNF144A, STAM, AKAP13, PLA2G2C,
MYADML2, GGT3P, PSTPIP2, TRIM51G, TRAF5, RPP38, ZNF91, RCVRN, MYRIP, TSPYL2, FAIM2, SIGLEC6, AFF2, DNAJC9, CDCP1, COG2, HS2ST1, CCDC88B, BTBD10, GATA1, ZNF462, OR2L5, PPP3CA, PARP4, MED12L,
PSG9, PDLIM5, ORM2, CREB3L2, CD53, ELOVL6, KDM5D, MAB21L1, PRKCB, OR1L8, ATCAY, CD69, TTC39B, BCL11A, NTM, CHRFAM7A, LIM2, MITF, CEACAM7, ARHGAP6, TBL1Y, TRIM49D2, GPR34, SNX29P2, PLEKHF2,
RNASEH2B, CHRNA7, OR2T8, FOXP1, PTPRC, FAR2, ART1, PPP2R5C, GC, MARK2, MCTP1, PHTF2, TCL1B, VWC2, ZFYVE28, CPA3, TSEN54, FOXD4L3, CELF2, ZC3H6, GPR65, FAR1, KDM4D, KIAA1549, ZBTB20,
GSTT4, PTGS1, GLOD5, RBKS, ACOT11, EDIL3, TRIM49C, OSBPL8, SMCHD1, ZNF618, DOCK5, PDE3A, RGS1, TAOK3, SLCO2B1, RAB37, GPR143, CERT1, ZHX2, RYR3, RGS6, SLC35D1, DOCK10, HERC1, PTPN22,
SCIN, ARHGAP18, COL9A2, AP3S1, RPS6KA3, GGTLC2, MYO10, LCP2, OR2T33, ARHGAP25, RAB32, CD200R1L, SLC2A3, IL18, ALS2, PLCG2, SOHLH2, PRKAG2, RUNX2, GSE1, CRISP3, IRS2, TBL1X, ARHGEF6, STX3,
ASIC4, TRIM64B, SIGLEC14, VAV3, FARS2, SPIN4, CCNH, ELL2, ITGAM, GNG2, ATP1A4, SERP2, LCP1, NAA80, NCKAP1L, ELMO1, EXTL3, ENTHD1, LRMDA, NRCAM, TRIM63, MSI2, ARID1B, ANKRD33B, SKIC3,
BEAN1, CD22, PAQR3, APLF, OR10D3, LGALS8, PDE4A, MLPH, FOSL2, RD3, OR8D1, PRKX, VWA5A, SLC26A2, PDE1C, ASIC5, PIRT, STIM2, SPATA32, PAK6, ARB2A, SOX13, HTR2C, CLASP2, SH3KBP1,
MAP4K5, NBAS, ZMYM2, SKAP1, PIPOX, FOXD4L1, GNAQ, ZMYND8, PDCL3, TRERF1, TOX, HTR5A, USP48, ENO2, OGA, CYSLTR1, GAB3, ALAS1, LRCH1
